Transcription factor: mof (males absent on the first)
Organism: Drosophila melanogaster
Source: TFLink, small- and large-scale evidence (part 2 of 2)

Targets, continued:
Dph1, Dph2, Dph4, Dpit47, Dpm2, Dpm3, DppIII, dpr18, dpr19, dpr2, Dpy-30L1, Drak, Drat, dre4, Dredd, Dref, Drep-2-RC, Drep2, Drep4, Drice, drk, dro6-RA, Droj2, Dronc, drongo,
drongo-RC, drongo-RE, Drp1, drpr, Drsl1, Drsl6, dsd, dsd-RA, dsh, Dsp1, dtn, Dtwd2, Duba, DUBAI, dup, Dus1, Dus3, dUTPase, dwg, dx, Dyb, Dyb-RC, Dyrk2, Dyrk3, E(bx),
E(Pc), e(r), E(var)3-9, e(y)2, e(y)2b, e(y)3, E(z), E2f1, E2f2, E3, ea, Eaf, Eaf6, eag, ear, eas, Eato, Eb1, Eb1-RA, Eb1-RF, ebi, ebo, ec, ecd, eco,
ECSIT, Edc3, Edem1, Edem2, Edg84A, EDTP, eEF1alpha1, eEF1alpha2, eEF1beta, eEF1delta, eEF1gamma, eEF2, eEF5, Efa6, eff, egg, egl, Eglp1, Egm, Eh, Ehbp1, eIF1, eIF1A, eIF2alpha, eIF2B-gamma-RA,
eIF2Balpha, eIF2Bbeta, eIF2Bdelta, eIF2Bepsilon, eIF2Bgamma, eIF2gamma, eIF3a, eIF3b, eIF3c, eIF3d1, eIF3e, eIF3f1, eIF3g1, eIF3h, eIF3i, eIF3j, eIF3k, eIF3l, eIF3m, eIF4A, eIF4B, eIF4E1, eIF4E6, eIF4EHP, eIF4G1,
eIF4G2, eIF4H1, eIF5, eIF6, Eip63E, Eip75B, Ekar, Elba2, elg1, elgi, elm, EloA, EloB, EloC, Elp1, Elp2, Elp5, ema, emb, EMC1, EMC2A, EMC2B, EMC3, EMC4, EMC5,
EMC6, EMC8-9, ena, enc, EndoA, EndoB, EndoG, EndoGI, endos, ENGase, Eno, enok, enok-RA, Ent1, Ent2, Eogt, Epg5, Eph, Eph-RC, Ephrin, epsilonCOP, Erasp, Ercc1, eRF1, eRF3,
ergic53, Ero1L, ERp44, ERp60, ERR, esc, escl, Esyt2, Etf-QO, Etfb, Etl1, Ets96B, Ets97D, Evi5, ewg, exd, Exd2, Exn, Exo70, Exo84, exo84-RA, exu, ey, f-cup, fab1,
Fadd, faf, Faf2, Fak, fal, Fam92, fan, Fancd2, Fancm, fand, Fas1, Fatp1, Fatp3, fax, fbl, Fbw5, FBXO11, Fbxo42, Fcp1, Fdh, fdl, Fdx2, FeCH, Fem-1, Fen1,
feo, Fer3, Fgop2, fh, Fib, Fibp, fidipidine, FIG4, fipi, Fis1, Fit1, Fit2, Fitm, Fkbp12, Fkbp39, Fkbp59, fl(2)d, Flacc, Flad1, FLASH, flfl, fliI, fln, Flo2, flr,
flw, Fmr1, fmt, foi, for, FoxK, Fpgs1, Fpps, fra, fra-RA, frc, FRG1, frj, Frl, frtz, fry, fs(1)h, fs(1)K10, fs(1)N, fs(1)Yb, Fs(2)Ket, fs(2)ltoPP43, fs(2)ltoPP43-RA, fs(2)ltoPP43-RB, fsd,
Fsn, ftz-f1, fu, Fuca, FucT6, FucTB, Fum1, Fur1, futsch, fuz, fwd, fwe, fws, fzr, fzy, g, G9a, GAA1, Gabat, GABPI, galectin, galectin-RA, Galk, galla-1, galla-2,
Galphai, Galphao, Galphaq, Galphas, Galt, gammaCOP, gammaTub23C, gammaTub37C, GAPcenA, Gapdh1, Gart, garz, Gas41, GatA, GATAd, GatB, GatC, gb, gbb, Gbeta13F, Gbeta5, Gbeta76C, GC1, GCC185, GCC88,
GckIII, gcl, Gclc, Gclm, Gcn5, Gcna, GCS1, GCS2alpha, GCS2beta, Gdap2, Gdi, gdl, gdl-ORF39, Gef26-RC, gek, Gem2, geminin, Gen, gfA-RA, Gfat2, gft-RB, gfzf, Gga, Ggamma1, gh06087,
ghi, gig, GIIIspla2, Gint3, Gip, Girdin, Git, Gk1, Gk2, GLaz, GLaz-RA, GlcAT-I, GlcAT-S, GlcT, Glg1, GlnRS, glo, Glo1, Glos, glu, GluProRS, Glyat, Glycogenin-RB, Glyctk, Glyp,
GlyRS, Glys, Gmap, Gmd, Gmer, GMF, GNBP1, GNBP2, Gnf1, Gnpat, Gnpnat, Gnptab, gny, goe, Golgin104, Golgin245, Gorab, Gos28, Got1, Got2, Got2-RA, Gp150, Gp150-RC, Gp210, Gp93,
Gpat4, Gpdh1, Gpdh3, Gpi1-RA, gpp, Gprk1, Gprk2, Gr63a, Graf, GramD1B, Grasp65, grau, Grip71, Grip84, Grip91, grnd, gro, grp, Grp170, grsm, Grx1, Grx3, Grx5, gs, Gs1l,
GstD11, GstE1, GstE10, GstE13, GstE14, GstO1, GstT3, GstZ1, Gtp-bp, Gtpx, gudu, Gug, gukh, gus, gw, gwl, GXIVsPLA2, GYC, Gyc76C, Gycalpha99B, Gyg, gzl, H, Hacd2, Hacl,
Hakai, hang, Hap40, Haspin, Hat1, hay, HBS1, Hcf, Hcs, hd, HDAC1, HDAC3, HDAC4, HDAC4-RB, HDAC6, HDAC6-RB, hdm, Hecw, heix, Hel25E, Hel89B, Helz, Hem, HemK2, hemo,
Hen1, hep, heph, her, HERC2, Herc4, Herp, Hers, Hexim, hfw, Hgsnat, Hibch, Hil, HINT1, HIP, HIP-R, Hip14, HipHop, Hipk, HIPP1, Hira, His2Av, His3.3A, His3.3B, His4:CG31611,
HisCl1, HisRS, hiw, Hmbs, Hmgcl, Hmgcr, Hml, Hmr, Hmt-1, Hmt4-20, Hmu, Hmu-RA, Hn, Hnf4, hng1, HnRNP-K, Ho, hob, hog, hoip, holn1, homer, homer-RB, hook, hop,
Hou, HP1b, HP1D3csd, HP4, HP5, HP5-RB, Hph, hpo, hppy, HPS1, HPS4, Hr39, Hr78, Hr96, Hrb27C, Hrb87F, Hrb98DE, Hrd3, hrg, hrm, Hrs, Hs2st, Hs6st, Hsc20, Hsc70-4,
Hsc70-5, Hsepi, Hsl, Hsp110, Hsp60A, Hsp68, Hsp83, HSPC300, htk, HtrA2, hts, htt, Hus1-like, HUWE1, Hyccin, hyd, Hydr1, Hydr2, Hyls1, hyx, hzg, I-2, Ibf1, Ibf2, Ice1,
Ice2, icln, Icmt, ics, idc, Ide, Idh3a, Idh3b, Idh3g, Idi, if, ifc, Ifrd1, IFT43, IFT52, IKKbeta, IKKepsilon, IleRS, IleRS-m, Ilk, Ilp5, IM18, imd, Iml1, inaE,
inc, Incenp, Indy, Ing3, Ing5, Ino80, INPP5E, InR, insv, IntS1, IntS10, IntS11, IntS12, IntS14, IntS2, IntS3, IntS4, IntS8, IntS9, Invadolysin, Inx5, Ip259, IPIP, Ipk1, Ipk2,
iPLA2-VIA, Ipp, Ir31a, Ir60b, Ir60e, Ir76a, Irbp, Irbp18, Irc, ire-1-RC, Ire1, Irk3, Irp-1A, Iru, IscU, Isha, isoQC, Iswi, Itgbn, Itpr, ix, jagn, janA, janB, jar,
Jarid2, Jasper, jb, jdp, jet, jet-RA, Jhbp4, JhI-21, jigr1, JIL-1, jing, JMJD6, JMJD7, jog-RB, Jon25Bi, Jon65Ai, jp, Jra, JTBR, jub, jumu, Jupiter, jvl, Jwa, Kank,
Kap-alpha1, Kap-alpha3, Kap3, Karybeta3, Kat60, kat80, katanin-60-RA, kcc, Kcmf1, KdelR, Kdm3, Kdm4B, Kdm5, kdn, Kdsr, Keap1, Kebab, kel, kermit, KFase, Khc, Khc-73, kibra, Kif3C, kin17,
kipf, kis, kis-RA, kis-RC, kkv, kkv-RC, klar, Klc, KLHL18, Klp10A, Klp31E, Klp3A, Klp64D, Klp67A, Klp98A, Kmn1, koi, koi-RA, koko, koko-RF, Kots, Kpc1, Kpc2, Kr-h2, kraken,
kri, krimp, Krn, KrT95D, krz, ksh, ksr, kst, Ku80, Kua, kug, kuk, kuk-RB, Kul, kune, kuz, Kyat, kz, l(1)10Bb, l(1)G0004, l(1)G0020, l(1)G0289, l(1)G0320, l(2)05714, l(2)05714-RB,
l(2)34Fd, l(2)37Bb, l(2)37Cb, l(2)37Cd, l(2)dtl, l(2)gd1, l(2)gl, l(2)k09022, l(2)k09848, l(2)k09913, l(2)k10201, l(2)k14505, l(2)not2, l(2)SH0834, l(2)tid, l(3)04053, l(3)05822, l(3)07882, l(3)72Dn, l(3)72Dp, l(3)73Ah, l(3)76BDm, l(3)80Fg, l(3)80Fj, l(3)82Fd-RB,
l(3)82Fd-RG, l(3)82Fd-RJ, l(3)82Fd-RM, l(3)82Fd-RN, l(3)82Fd-RQ, l(3)87Df, l(3)L1231, l(3)mbt, l(3)psg2, L2HGDH, La, La2, Lac, lace, Lam, Lamp1, Lamtor1, Lamtor5, LanB2, lap, Lap1, Lar, lark, larp, Larp4B,
Larp7, Las, Lasp, lbk, lbk-RA, LBR, Ldaf1, ldbr, lds, lectin-22C, lectin-24Db, lectin-28C, lectin-33A, Lerp, Lerp-RA, Letm1, LeuRS, LeuRS-m, levy, lgs, Lhr, lic, lig, lili, lilli,
LIMK1, lin, lin-52, Lint-1, Lint-O, Liprin-alpha, Liprin-beta, Lipt1, Lis-1, Lk6, Lkb1, lmgA, lmgB, lncRNA:CR32368, Lnk, Lnpk, lobo, loco, loj, lok, lolal, Lon, loqs, lost, LPCAT,
Lpin, Lpt, lqf, lqfR, Lrch, Lrp4, Lrpprc2, LRR, Lrr47, Lrrk, LSm-4, LSm1, Lsm11, Lsm12a, LSm7, Lst8, lt, Ltn1, LTV1, lute, lva, lwr, LysB, LysRS, Lztr1,
m-cup, M1BP, M6, mAcon1, Mad1, mad2, Madm, mael, Maf1, mago, MagR, magu, mahe, mahj, mam, MAN1, Map205, Map60, MAPk-Ak2, Marc, Marcal1, Marf, Marf1, mars, mask,
Mat1, mats, Mau2, Max, mbc, mbc-RA, MBD-like, MBD-R2, mbf1, mbo, Mbs, Mbs-RA, mbt, Mccc1, Mccc2, Mcm10, Mcm2, Mcm3, Mcm5, Mcm6, Mcm7, Mcr, MCTS1, MCU, mdcds_23070,
Mdh1, Mdh2, mdlc, mdu, mdy, me31B, Med, MED1, MED10, MED11, MED14, MED15, MED16, MED17, MED18, MED19, MED20, MED21, MED22, MED23, MED24, MED25, MED26, MED27, MED28,
MED30, MED31, MED4, MED6, MED7, MED8, MED9, Mef2, mEFG1, mEFTs, mEFTu1, Megf8, mei-217, mei-218, mei-38, mei-41, mei-9, mei-P22, mei-P26, mei-S332, mei-W68, Meics, meigo, Mekk1, Meltrin,
Membrin, Men-b, MEP-1, Mer, Mesh1, MESK2, MESR4, MESR4-RB, MESR6, MetRS, MetRS-m, Mettl14, Mettl2, Mettl3, Mettl4, mew, Mfap1, Mfe2, mfr, mfrn, MFS10, MFS15, MFS16, MFS17, MFS18,
MFS3, Mgat1, Mgat2, Mgat3, mge, mgr, Mgstl, Mgstl-RA, mh, Mhcl, mi, Mi-2, mia, mia-RA, mia-RB, mib1, mib2, Mic26-27, Mical, MICAL-like, MICU1, mIF2, mIF3, Miga, milt,
mindy3, mino, mio, Mio-RE, mip120, mip130, mip40, Mipp1, Miro, Mis12, Mitf, Mitofilin, mkg-p, Mkk4, Mkp, MKP-4, Mks1, Mlc-c, mld, mld-RA, mldr, mle, MME1, Mms19, mms4,
mmy, mnb, MnM, Mnn1, Mnt, Mo25, Mob2, Mob3, Moca-cyp, Mocs2A, Mocs2B, mod, mod(mdg4), modSP, Moe, mof, moi, Mondo, moon, mop, mor, mora, Mov10, Mpc1, Mpcp2,
Mpi, Mpp6, Mppe, Mps1, mRF1, MrgBP, Mrgn1, mri, mrj, mrn, mRNA-cap, MRP, mRpL1, mRpL10, mRpL11, mRpL12, mRpL13, mRpL15, mRpL16, mRpL17, mRpL18, mRpL19, mRpL2, mRpL2-RA, mRpL20,
mRpL21, mRpL22, mRpL23, mRpL27, mRpL27-RA, mRpL28, mRpL3, mRpL32, mRpL33, mRpL34, mRpL35, mRpL37, mRpL39, mRpL4, mRpL40, mRpL41, mRpL42, mRpL43, mRpL44, mRpL45, mRpL47, mRpL48, mRpL49, mRpL50, mRpL52,
mRpL53, mRpL54, mRpL55, mRpL9, mRpS10, mRpS16, mRpS17, mRpS18A, mRpS18B, mRpS18C, mRpS21, mRpS22, mRpS23, mRpS24, mRpS25, mRpS26, mRpS29, mRpS30, mRpS31, mRpS33, mRpS35, mRpS5, mRpS6, mRpS7, mRpS9,
mRRF2, Mrtf, Mrtf-RC, mrva, ms(3)K81, msb1l, MSBP, Msh6, msk, msl-1, msl-2, msl-3, msn, msps, mst, Mst36Fa, Mst36Fa-RA, Mst85C, Mt2, MTA1-like, Mtap, Mtch, mtd, mTerf3, mTerf5,
MTF-1, mtgo, mth, Mthfs, mthl1, mthl10, mthl14, mthl15, mthl2, mthl7, mthl9, Mtl, Mtmr6, MtnA, Mgtor, Mtp, Mtpalpha, MTPAP, Mtr4, mts, mtSSB, mTTF, mtTFB1, mtTFB2, mu2,
muc, mud, Mul1, Mur11Da, Mur2B, mura, mura-RC, mus101, mus101-RA, mus201, mus301, mus302, mus304, mus312, muskelin, mute, Muted, mv, Mvb12, Mvd, mxc, mxc-RA, mxt, Myb, Mybbp1A,
Myd88, myo, Myo31DF, Myo95E, MYPT-75D, mys, Mys45A, Myt1, N, Naa20A, Naa30A, Naa35, Naa40, Naa60, Naa80, Nab2, nac, Nacalpha, nAChRalpha7, NaCP60E, Nadk1a, Nadk1b, Nadk2, Nadsyn, nahoda,
nahoda-RB, Nak, NANS, Nap1, NaPi-III, Naprt, NAT1, Naus, Naxd, Naxe, Nbr, nbs, NC2alpha, NC2alpha-RA, NC2beta, Nca, ncd, nclb, ncm, Ncoa6, Nct, ND-13B, ND-15, ND-18, ND-19,
ND-20, ND-23, ND-24, ND-30, ND-39, ND-42, ND-49, ND-51, ND-75, ND-AGGG, ND-ASHI, ND-B14.5A, ND-B14.5B, ND-B14.7, ND-B15, ND-B17, ND-B17.2, ND-B18, ND-B22, ND-B8, ND-MLRQ, ND-MNLL, ND-MWFE, ND-PDSW, ND-SGDH,
Ndc1, Ndc80, Ndf, Ndfip, NdufA3, NdufV3, neb, Neb-cGP, Nedd4, Nedd8, nej, Nelf-A, NELF-B, Nelf-E, Nemp, nemy, Nep1, Nep7, Nepl8, nero, nes, nesd, neur, Nf-YA, Nf-YB,
Nf-YC, Nf1, NFAT, Nhe3, NHP2, NijB, Nin, ninaB, ninaG, NiPp1, Nipped-A, Nipped-B, Nipsnap, NitFhit, nito, NLaz, Nle, Nlp, nmd, Nmd3, Nmda1, Nmdmc, nmdyn-D6, nmdyn-D7, Nmnat,
nmo, Nmt, Nnf1a, Nnf1b, Nnk, Nnp-1, Noa36, Noc1, nocte, nod, noi, nolo, Non1, Non2, Non3, nonA, nonA-l, nonC, Nop17l, Nop56, Nop60B, nopo, Nopp140, norpA, Nost,
Not1, Not1-RE, Not10, Not11, Not3, Np, NP15.6, Npc1a, Npc2a, Npc2b, Nph, Npl4, Nprl3, Nrd1, Nrg, nrm, nrv2, nrv3, Nrx-1, Nrx-IV, Ns2, NSD, Nse1, Nse4, Nsf2,
nsl1, nSMase, nst, Nsun2, Nsun5, Nt5a, Nt5c, Ntan1, ntc, Ntf-2, Ntf-2r, Nthl1, Ntmt, NTPase, Nuak, Nubpl, NUCB1, nudC, nudE, nuf, nuf-RB, Nuf2, Nufip, Nufip-RA, Nulp1,
Nup107, Nup133, Nup153, Nup160, Nup188, Nup205, Nup214, Nup35, Nup358, Nup37, Nup43, Nup44A, Nup50, Nup54, Nup58, Nup62, Nup75, Nup93-1, Nup93-2, Nup98-96, Nurf-38, nwk, nwk-RA, nxf2, Nxf3,
nxf4, Nxt1, O-fut1, oaf, Oat, Oatp30B, Oatp30B-RC, obe, Obp56b, Obp93a, Obp99b, Ocrl, Oda, Odj, Oga, Ogdh, Ogg1, okr, Oli, omd, Opa1, opa1-like-RA, Opbp, opm, or,
Or67b, Or9a, Orai, orb, orb-RA, orb-RD, Orc1, Orc2, Orc3, Orc4, Orc5, Orc6, Orcokinin, ORF1, orion, ORMDL, osa, Osbp, Oseg1, Oseg5, Oseg6, osi, Ost48, OstDelta, Ostgamma,
osy, Ote, ova, ox, OXA1L, Oxp, oxt, oys, p, p115, p120ctn, p120ctn-RA, p190, p24-1, p38a, p38b, p47, p53, P58IPK, P5CDh1, P5cr, P5cr-2, Pa1, pAbp, Pabp2,
Paf-AHalpha, Paics, Paip1, Paip2, Pak, Pak3, Pal1, pall, pan, PAN2, PAN3, Panx, PAPLA1, Papss, Papss-RD, Papst2, par-1, par-6, Parg, Paris, park, Parp1, pasha, pasha-RA, pasi1,
pasi2, Pask, Past1, Past1-RB, Pat1, Patj, Patr-1, Patronin, Patsas, pav, Pax, Pax-RF, pbl, Pbp49, Pbp95, Pc, Pcf11, Pcf11-RA, pch2, PCID2, Pcif1, pck, pck-RC, pcm, Pcmt,
PCNA, PCNA2, pcs, pcx, Pcyt1, PDCD-5, Pde11, pdgy, Pdha, Pdhb, Pdi, Pdk, Pdp, Pdrg1, pds5, Pdss2, Pdxk, PDZ-GEF, Pef, PEK, pelo, Pen, pen-2, peng, Pep,
Pex1, Pex10, Pex11, Pex12, Pex13, Pex14, Pex16, Pex19, Pex23, Pex3, Pex5, Pez, Pez-RA, Pfdn1, Pfdn2, Pfdn4, Pfdn5, Pfdn6, Pfrx, Pfrx-RA, Pgant1, pgant10, Pgant4, Pgant5, Pgant6,
Pgant7, PGAP1, PGAP2, PGAP3, PGAP5, Pgi, Pgk, Pglym78, Pgm1, Pgm2a, PGRP-LA, PGRP-LD, PGS1, ph-d, ph-d-RB, Phae1, Phax, Phb2, PheRS-m, Phf5a, Phf7, PhKgamma, PhKgamma-RA, pho, phr,
phr6-4, phtf, PI31, Pi3K59F, Pi3K68D, Pi3K92E, Pi4KIIalpha, Pi4KIIalpha-RB, Pi4KIIIalpha, pic, PICK1, pico, pie, Piezo, Pif1, Pif1A, Pif1B, PIG-A, PIG-B, PIG-C, PIG-F, PIG-G, PIG-H, PIG-K, PIG-L,
PIG-M, PIG-N, PIG-P, PIG-Q, PIG-S, PIG-T, PIG-U, PIG-V, PIG-Wa, PIG-Wb, PIG-X, pigeon, pigs, Pih1D1, pim, Pink1, Pino, pins, PIP4K, pippin, pira, pirk, Pis, Pisd, pit,
pita, Pits, Pitslre, piwi, pix, pk, Pk92B-RC, Pka-C1, Pka-C3, Pka-R2, pkaap, Pkc98E, Pkn, Plap, Plc21C, Pld3, Pldn, Plekhm1, PlexB, Pli, pll, Plod, Plp, plum, plx,
PMCA, Pmi, Pms2, Pngl, PNKP, Pnn, PNPase, pns, PNUTS, Poc1, pod1, poe, Pof, PolA1, DNApol-epsilon, DNApol-epsilon-RA, PolA2, PolD1, PolD2, PolD3, POLDIP2, PolE1, PolE2, PolE4, PolG2, PolH, PolI,
polo, PolQ, Polr1B, Polr1C, Polr1D, Polr1E, Polr1F, Polr1H, Polr2A, Polr2C, Polr2D, Polr2E, Polr2F, Polr2H, Polr2I, Polr2J, Polr2K, Polr3A, Polr3B, Polr3C, Polr3D, Polr3E, Polr3G, Polr3H, Polr3K,
PolrMT, PolZ1, PolZ2, Pomp, pon, Pop1, Pop2, Pop4, por, porin, POSH, Pp1-87B, Pp1-Y1, Pp1alpha-96A, Pp2A-29B, PP2A-B'-RC, PP2A-B'-RK, Pp2B-14D, PP2C, Pp2C1, Pp4-19C, Ppat-Dpck, Ppcdc, Ppcs, PpD3,
Pph13, ppk29, ppl, Ppox, PPP4R2r, pps, pps-RA, Ppt1, Ppt2, PpV, pr, prage, PRAS40, PrBP, prd1, pre-mod(mdg4)-AA, pre-mod(mdg4)-AB, pre-mod(mdg4)-AD, pre-mod(mdg4)-AE, pre-mod(mdg4)-B, pre-mod(mdg4)-C, pre-mod(mdg4)-E, pre-mod(mdg4)-G, pre-mod(mdg4)-H, pre-mod(mdg4)-I,
pre-mod(mdg4)-J, pre-mod(mdg4)-K, pre-mod(mdg4)-L, pre-mod(mdg4)-N, pre-mod(mdg4)-O, pre-mod(mdg4)-P, pre-mod(mdg4)-T, pre-mod(mdg4)-U, pre-mod(mdg4)-V, pre-mod(mdg4)-W, pre-mod(mdg4)-X, pre-mod(mdg4)-Y, pre-mod(mdg4)-Z, prel, Prestin, Prestin-RA, prg, Prim2, primo-1, Prip, PRL-1, Proc-R, prod, prominin-like, ProRS-m,
Prosalpha3, Prosalpha4, Prosalpha5, Prosalpha6, Prosalpha7, Prosap, Prosbeta1, Prosbeta2, Prosbeta3, Prosbeta4, Prosbeta5, Prosbeta6, Prosbeta7, Prp18, Prp19, Prp3, Prp31, Prp40, Prp4k, Prp5, Prp6, Prtl99C, Prx2, Prx4, Prx5,
Prx6005-RA, Prx6a, Psa, Psa-RA, Psa-RC, Psf1, Psf3, Psi, psidin, PSMG1, Psn, psq, Pss, pst, pst-RE, Pstk, Pten, pths, Ptip, PTP-ER, Ptp10D, Ptp52F, Ptp61F, Ptp69D, Ptpa,
Ptpa-RA, Ptpmeg, Ptpmeg2, PTPMT1, Ptth, puc, pug, pum, puml, Pur-alpha, Pus1, Pus10, Pus7, put, put-RA, Pvr, Pvr-RA, Pvr-RF, px, px-RC, Pxt, pygo, PyK, Pym, Pyroxd1,
pzg, QIL1, qkr54B, qkr58E-3, qless, qm, Qsox1, qtc, r, r-l, r2d2, Rab1, Rab10, Rab11, Rab11-RB, Rab14, Rab18, Rab19, Rab21, Rab21-RC, Rab23, Rab26, Rab27, Rab3-GAP, Rab30,
Rab35, Rab39, Rab4, Rab4-RB, Rab40, Rab5, Rab6, Rab7, Rab8, Rab8-RA, Rabex-5, RabGGTa, RabGGTb, RabX1, RabX6, Rack1, Rad1, Rad17, Rad17-RA, rad201, Rad23, rad50, Rad51D, Rad9, Rae1,
Raf, RAF2, RagA-B, RagC-D, Rala, RalGPS, Ran, Ranbp16, RanBP3, RanBPM, RanGAP, ranshi, ranshi-RA, Rap1, Rap2l, raptor, raptor-RA, ras, Ras64B, Ras85D, raskol, Rassf, RASSF8, Rat1, Ravus,
rb, Rb97D, Rbbp5, Rbcn-3A, Rbcn-3B, Rbf, Rbf2, Rbfox1, Rbm13, Rbp1, Rbp1-like, Rbp2-RB, Rbpn-5, Rbsn-5, Rca1, Rcc1, Rcd-1, Rcd2, Rcd5, rdgA, rdgBbeta, rdx, rec, Reck, RecQ4,
RecQ4-RA, RecQ5, RecQ5-RB, ReepA, ReepB, Reepl1, ref(2)P, Ref1, REG, Reg-2, Regnase-1, Rel, Remo, Rep, Reph, Reps, rept, REPTOR-BP, retinin, retm, Rev1, Rexo5, RfC38, RfC4, RFeSP,
Rfk, Rfx, Rfx-RA, rg, Rga, Rgk1, rgr, rgr-RA, Rhau, rhea, rhea-RA, Rheb, rhi, rho-6, rho-6-RB, rho-7, Rho1, RhoBTB, RhoGAP100F, RhoGAP15B, RhoGAP15B-RB, RhoGAP16F, RhoGAP19D, RhoGAP54D, RhoGAP68F,
RhoGAP71E, RhoGAP92B, RhoGAP93B, RhoGAPp190, RhoGDI, RhoGEF3, RhoGEF4, RhoU, Ric, RIC-3, ric8a, Rich, rictor, Rif1, Rilpl, Rim2, rin, Rint1, RIOK1, RIOK2, Rip11, Ripalpha, rl, Rlb1, Rlip,
Rme-8, Rme-8-RA, RN-tre, RNASEK, RNaseX25, RNaseZ, Rnb, Rnf11, RNF220, rngo, Rnmt, rno, Rnp4F, RnpS1, RnrL, RnrS, ro, robls54B, robo-RB, robo1, Roc1a, Roc2, rod, Roe1, rogdi,
roh, Rok, Rop, roq, row, RPA1, RPA2, Rpe, rpk, rpk-RA, RpL10, RpL10Ab, RpL11, RpL12, RpL13, RpL13A, RpL14, RpL15, RpL17, RpL18A, RpL19, RpL21, RpL22, RpL23, RpL23A,
RpL24, RpL24-like, RpL26, RpL27, RpL27A, RpL28, RpL29, RpL3, RpL30, RpL31, RpL32, RpL34a, RpL34b, RpL35, RpL35-RA, RpL35A, RpL36, RpL36A, RpL37-1, RpL38, RpL39, RpL4, RpL40, RpL41, RpL5,
RpL6, RpL7, RpL7-like, RpL7A, RpL8, RpLP0, RpLP0-like, RpLP1, RpLP2, Rpn1, Rpn10, Rpn11, Rpn12, Rpn13, Rpn2, Rpn3, Rpn5, Rpn6, Rpn7, Rpn8, Rpn9, Rpp14a, Rpp14b, Rpp20, Rpp25,
Rpp30, RpS10a, RpS10b, RpS11, RpS12, RpS13, RpS14a, RpS14b, RpS15, RpS15Aa, RpS16, RpS17, RpS18, RpS19a, RpS2, RpS21, RpS23, RpS24, RpS25, RpS26, RpS27, RpS27A, RpS28a, RpS28b, RpS29,
RpS3, RpS30, RpS3A, RpS4, RpS5a, RpS6, RpS7, RpS8, RpS9, Rpt1, Rpt2, Rpt3, Rpt3R, Rpt4, Rpt4-RA, Rpt5, Rpt6, Rpt6R, Rrp1, Rrp40, Rrp42, Rrp47, Rrp5, Rrp6, Rrp6-RB,
Rs1, Rsbp15, Rsf1, Rsph1, Rsph3, rswl, Rtc1, RtcB, Rtf1, RtGEF, Rtnl1, Rtnl1-RD, rtv, Rubicon, rudhira, rumi, rump, rush, rut, rux, RYBP, S, S1P, S6k, S6kII,
S6KL, SA1, sac, Sac1, Saf-B, Saf6, Saf6-RA, SAK, sals, SamDC, san, Sans, santa-maria, santa-maria-RA, Sap-r, Sap130, Sap30, Sap47, Sar1, Sara, Sas-4, Sas-6, sau, sav, sax,
sax-RA, sax-RB, Saysd1, sba, Sbat, Sbf, sbr, SC35, SC35-RB, scaf6, SCaMC, SCAR, SCAR-RA, scat, SCCRO3, SCCRO4, Sce, sced, scf, Scgalpha, Scgbeta, Schip1, schlank, Scm, scny,
SCOT, Scox, ScpX, scra, scramb1, scramb2, scrib, Scsalpha1, ScsbetaA, ScsbetaG, scu, Sdc, SdhB, SdhBL, SdhC, SdhD, sds22, Sec10, Sec13, Sec16, Sec20, Sec23, sec24-RA, Sec24AB, Sec24CD,
Sec3, Sec5, Sec61alpha, Sec61beta, SEC61G1, Sec61gamma, Sec63, Sec71, Sec8, Secp43, sei, sel, SelG, SelR, SelT, Sem1, Sema1b, Sema2a, senju, Sep4-RG, Sep5-RB, Septin1, Septin4, Septin5, Serinc,
SerRS, sesB, Set, Set1, Set2, Set8, Setd3, Setx, SF1, SF1-RA, Sf3a1, Sf3a2, Sf3b1, Sf3b2, Sf3b3, Sf3b6, sfl, Sfmbt, Sfp24F, Sfp26Ad, Sfxn2, Sgf11, Sgf29, sgg, sgll,
Sgs3, Sgt, Sgt1, Sh3beta, SH3PX1, Shab, shams, Shc, shg, shi, Shmt, shn, shn-RC, shop, shot, shps, shtd, sicily, sick, side-II, side-VII, SIDL, Sik3, sima, simj,
Sin-RC, Sin1, Sin3A, sina, sinu, sip2, sip2-RC, sip2-RD, sip3, Sirt2, Sirt4, Sirt7, Sirup, siz, Sk2, skd, Ski6, Skp2, SkpA, SkpB, skpB-RA, sktl, sky, sl, Slbp,
Sld5, sle, slgA, Slh, sli, Slik, slim, Slimp, Slip1, SLIRP1, SLIRP2, Slmap, slmb, slmo, slo, SLO2, sloth2, slpr, Slu7, slv, slx1, SmB, SMC1, SMC2, SMC3,
SMC5, SMC6, SmD1, SmD2, SmD3, SmE, SmF, smg, Smg5, smid, Smn, smo, Smox, Sms, SMSr, Smu1, Smug, Smurf, Smyd3, Smyd4-1, Smyd4-4, Smyd5, snama, Snap24, Snapin,
snf, SNF4Agamma, Snm1, sno, Snp, Snr1, Snrk, snRNP-U1-70K, snRNP-U1-C, SNRPG, Snup, Snx1, Snx16, Snx21, Snx27, Snx3, Socs16D, Socs16D-RA, Socs36E, Socs44A, Sod1, Sod2, sofe, sol, solo,
Son, sordd1, Sos, sotv, Sou, sov, sowah, Sox102F, Sox14, SoYb, SP1173, sp3, spag, spas, Spase12, Spase22-23, Spase25, Spat-RA, Spc105R, Spc105R-RA, Spc25, spd-2, spdi, SpdS, Spec2,
spel1, spen, Spf30, Spf45, spg, Spg7, spi, spict, spin, spir, spirit, Sply, Spn, spn-A, spn-B, spn-D, spn-E, spn-F, Spn-RA, Spn27A, Spn28Db, Spn31A, Spn55B, Spn77Bb, Spn88Ea,
Spn88Eb, spoon, SppL, Spps, Spred, Sps1, Sps2, Spt, Spt-I, Spt20, Spt3, spt4, Spt5, Spt6, Spt7, Spx, sqd, sqh, Sqor, squ, sra, Sras, Src42A, Src64B, SREBP,
Srg3, srl, Srlp, Srp14, Srp14-RB, Srp19, Srp54, Srp54k, Srp68, Srp9, SRPK, SRPK-RA, SRPK-RB, SRPK-RC, Srrm1, srw, Sry-alpha, Sry-beta, Sry-delta, Ssadh, Ssb-c31a, Ssdp, Ssdp-RB, Sse, ssh,
ssp, ssp2, ssp3, SsRbeta, Ssrp, sstn, Ssu72, ssx, st, sta, stac, Stam, Start1, stas, Stat92E, stau, stck, step, sti, stil, Stim, Sting, Stip1, stj, stj-RB,
stl, Stlk, stmA, Stoml2, Strip, Strump, Stt3B, STUB1, stwl, stx, Su(dx), su(f), Su(fu), Su(H), su(Hw), Su(P), su(sable), Su(Tpl), Su(var)2-10, Su(var)2-10-RG, Su(var)2-10-RI, Su(var)2-HP2, Su(var)205, Su(var)3-3, Su(var)3-7,
Su(var)3-9, su(w[a]), Su(z)12, subdued, Sucb-RA, sud1, Sugb, Sumo, superdeath, Sur-8, Surf1, Surf4, Surf6, sut1, SuUR, Suv3, Svil, Svip, sw, swa, SWIP, Swip-1, swm, sws, Sws1,
Swt1, sxc, Sxl, Syb, syd, Sym, Syn2, Syn2-RE, syndapin, Sys1, Syt14, Syx13, Syx16, Syx17, Syx18, Syx1A, Syx6, Syx7, T48, Tab2, tacc, tacc-RA, tacc-RE, Taf1, Taf11,
Taf12, Taf13, TAF1B, TAF1C-like, Taf2, Taf3, Taf4, Taf6, Taf7, Taf8, Taf9, Tailor, Tak1, Taldo, tamo, Tango1, Tango11, Tango14, Tango2, Tango4, Tango5, Tango6, Tango9, tank, tant,
Tap42, Tapdelta, Targ3, Task6, Tasp1, tau, tay, Taz, Tbc1d15-17, TBC1D16, Tbc1d22, TBC1D23, TBC1D5, TBC1d7, Tbc1d8-9, Tbcc, Tbcd, Tbp, TBPH, Tcs3, Tcs5, Tcs6, Tctp, Tdg, Tdrd3,
tea, tefu, Teh1, tej, temp, Tep2, Tep3, TER94, Tes, tex, Tfb1, Tfb4, Tfb5, TfIIA-L, TfIIA-S, TfIIB, TfIIEalpha, TfIIEbeta, TfIIFalpha, TfIIS, Tg, Tgi, tgo, Tgs1, TH1,
THADA, Thd1-RA, THG, tHMG1, tHMG2, tho2, thoc5, thoc6, thoc7, thr, ThrRS, Tif-IA, tilB, Tim10, Tim17b, Tim17b1, Tim22, Tim23, Tim8, Tim9a, Tim9b, timeout, tinc, Tis11, tko,
tkv, tkv-RA, tkv-RC, Tlk, tlk-RC, Tm1, TM9SF2, TM9SF3, TM9SF4, Tmem18, Tmem214, TMEM216, Tmem63, Tmep, Tmf, Tmhs, tmod, tmod-RA, tmod-RC, TMS1-RA, Tmtc3, Tmx3, Tnks, Tnpo, Tnpo-SR,
toc, toc-RF, tok, Tom20, Tom40, Tom7, Tom70, Tomosyn, Top1, Top2, Top3beta, mTor, TORIP, Torsin, tos, tow, TP53INP, Tpc1, Tpi, TppII, Tpr2, Tpst, Tpt, tra2, Traf6,
tral, TRAM, Trap1, Trax, Trax-RB, trbd, trc, trem, Trf, Trf2, Trf4-1, trio, trio-RA, trio-RE, Trissin, trmt10a, trmt44, Trmt6, Trmt61, Trp1, Trp1-RB, Trpgamma, Trpm, TrpRS, TrpRS-m,
trr, Trs20, Trs23, Trs31, Trs33, trsn, trus, trx, Trx2, Trxr1, TrxT, Try29F, Ts, Tsc1, Tsen15, Tsen2, Tsf2, TSG101, Tsp26A, Tsp39D, Tsp42Ed, Tsp42Ee, Tsp42Ef, Tsp66E, Tsp86D,
Tsp96F, Tsp97E, tsr, Tsr1, tst, tsu, Ttc1, Ttc19, Ttd14, tth, Tti1, TTLL12, TTLL4A, TTLL4B, TTLL5, ttm50, tty, tub, tud, Tudor-SN, tum, tun, Tusp, Tusp-RC, tut,
tw, tweek, twf, twin, twit, twr, Txl, TyrRS, TyrRS-m, tzn, U2A, U2af38, U2af50, U3-55K, U4-U6-60K, Uba1, Uba2, Uba3, Uba5, Ubc10, Ubc2, Ubc4, Ubc6, Ubc7, UbcE2H,
UbcE2M, Ube3a, Ube4B, Ubi-p5E, ubl, UBL3, Ublcp1, Ubqn, Ubr1, Ubr3, Uch-L5, Uck, Ucp4A, udd, Uev1A, Ufc1, Ufd1, Ufd4, Ufl1, Ufsp1, Ugalt, Uggt, UGP, UGP-RE, Ugt303B2,
Ugt316A1, Ugt36A1, Ugt36F1, UK114, Ulp1, unc, unc-104, Unc-115a, unc-119, unc-13, unc-13-RB, unc-13-RC, unc-45, unc-5, Unc-76, uncNacbeta, und, unk, uno, Unr, Upf1, Upf2, Upf3, upSET, Uqcc1,
UQCR-11, UQCR-14, UQCR-6.4, UQCR-C1, UQCR-C2, UQCR-Q, uri, Urm1, Urod, Uros1, Use1, Usf, Usf-RB, ush, usp, Usp1, Usp10, Usp12-46, Usp14, Usp15-31, Usp16-45, Usp2, Usp20-33, Usp32, Usp39,
Usp47, Usp7, Usp8, Utx, Uvrag, Uxs, Uxt, uzip, ValRS, Vamp7, Vang, vap, Vap33, vari, vari-RB, vas, Vav, velo, Veneno, ver, vers, Vha100-1, Vha100-2, Vha13, Vha16-1,
Vha16-5, Vha26, Vha36-1, Vha55, Vha68-1, Vha68-2, VhaAC39-1, VhaAC39-2, VhaAC45, VhaM9.7-a, VhaM9.7-b, VhaM9.7-c, VhaPPA1-1, VhaSFD, Vhl, viaf, vib, vig, vig2, vih, vimar, vir, vis, vlc, Vlet,
vls, Vm32E, Vml, vnc, Vps11, Vps13, Vps13B, Vps13D, Vps15, Vps16A, Vps2, Vps20, Vps20-RA, Vps24, Vps28, Vps29, Vps33B, Vps35, Vps36, Vps37B, Vps39, Vps45, Vps50, Vps52, Vps53,
Vps60, Vps8, Vrp1, Vrp1-RE, vsg, Vsp37A, vtd, vtd-RA, Vti1a, Vti1b, wac, wake, wal, wap, wapl, wash, WASp, waw, Wbp2, wcd, wcy, wdb, wde, Wdfy2, wdn,
Wdr24, Wdr33, Wdr37, Wdr59, Wdr62, WDR79, Wdr81, Wdr92, Wee1, wfs1, wgn, wkd, wls, wmd, Wnt5, woc, woc-RB, wol, wrd, wrm2, WRNexo, wts, wuho, wus, X11L,
x16, Xbp1, xit, xmas, XNP, Xpac, Xpc, Xpd, Xpd-RA, Xport-A, Xport-B, XRCC1, Xrcc2, Xxylt, yata, yellow-f2, yem, Yeti, Yif1, Yip1d1, yki, Ykt6, YL-1, YME1L, Ype,
yps, yrt, Ythdc1, Ythdf, ytr, z, Zaf1, ZAP3, ZC3H3, Zcchc7, Zdhhc8, zetaCOP, zetaCOP-RA, zf30C, Zfrp8, Zfrp8-RA, Zif, zip, Zip102B, Zip88E, Zip99C, ZIPIC, Zir, Ziz, Zmynd8,
ZnT49B, ZnT77C, ZnT86D, zpg, Zpr1, zuc, Zw10, Zwilch, Zyx
